GO term: nucleolar large rRNA transcription by RNA polymerase I
Species: Sus scrofa
Database: Gene Ontology annotations
Description: The synthesis of the large ribosomal RNA (rRNA) transcript which encodes several rRNAs, e.g. in mammals 28S, 18S and 5.8S, from a nuclear DNA template transcribed by RNA polymerase I.
Identifier: GO:0042790
Synonyms: transcription of nuclear large rRNA transcript from RNA polymerase I promoter; transcription of nuclear rRNA large Pol I transcript; transcription of nucleolar large rRNA by RNA polymerase I
Parent terms: is a transcription by RNA polymerase I; is a rRNA transcription
Aspect: biological process
Evidence codes: IBA biological aspect of ancestor; IEA electronic annotation

Genes annotated directly (4):
- TCOF1 (treacle ribosome biogenesis factor 1): involved in, IBA
- TAF1B (TATA-box binding protein associated factor, RNA polymerase I subunit B): involved in, IBA
- POLR1E (RNA polymerase I subunit E): involved in, IEA
- POLR1A (RNA polymerase I subunit A): involved in, IBA
